origin recognition complex (GO:0000808)
Homo sapiens, miEAA, GO Annotations indirect mature

microRNAs (195):
hsa-let-7b-5p, hsa-miR-1-3p, hsa-miR-100-5p, hsa-miR-103a-3p, hsa-miR-106a-3p, hsa-miR-107, hsa-miR-10a-5p, hsa-miR-10b-5p, hsa-miR-122-5p, hsa-miR-1225-5p, hsa-miR-1229-5p, hsa-miR-124-3p, hsa-miR-1252-5p, hsa-miR-1295b-5p, hsa-miR-1297, hsa-miR-1304-3p, hsa-miR-1307-3p, hsa-miR-130a-3p, hsa-miR-130b-3p, hsa-miR-143-5p, hsa-miR-145-5p, hsa-miR-1587, hsa-miR-15a-5p, hsa-miR-15b-5p, hsa-miR-16-5p,
hsa-miR-186-5p, hsa-miR-1910-3p, hsa-miR-1910-5p, hsa-miR-1912-3p, hsa-miR-192-5p, hsa-miR-193b-3p, hsa-miR-194-3p, hsa-miR-195-5p, hsa-miR-21-5p, hsa-miR-215-5p, hsa-miR-2682-5p, hsa-miR-26a-5p, hsa-miR-26b-5p, hsa-miR-301a-3p, hsa-miR-301b-3p, hsa-miR-302f, hsa-miR-3121-5p, hsa-miR-3123, hsa-miR-3130-5p, hsa-miR-3135b, hsa-miR-3163, hsa-miR-3190-5p, hsa-miR-3194-3p, hsa-miR-320a-3p, hsa-miR-330-3p,
hsa-miR-338-3p, hsa-miR-339-5p, hsa-miR-34b-5p, hsa-miR-3613-3p, hsa-miR-3620-5p, hsa-miR-3650, hsa-miR-3652, hsa-miR-3665, hsa-miR-3666, hsa-miR-3667-5p, hsa-miR-3672, hsa-miR-3689d, hsa-miR-3692-5p, hsa-miR-371a-5p, hsa-miR-371b-5p, hsa-miR-372-5p, hsa-miR-373-5p, hsa-miR-376c-3p, hsa-miR-3926, hsa-miR-3944-5p, hsa-miR-3977, hsa-miR-424-5p, hsa-miR-4252, hsa-miR-4275, hsa-miR-4284,
hsa-miR-4289, hsa-miR-4295, hsa-miR-4311, hsa-miR-4421, hsa-miR-4423-3p, hsa-miR-4430, hsa-miR-4434, hsa-miR-4446-3p, hsa-miR-4465, hsa-miR-4482-5p, hsa-miR-4486, hsa-miR-4492, hsa-miR-4498, hsa-miR-449c-5p, hsa-miR-4505, hsa-miR-4506, hsa-miR-4516, hsa-miR-451b, hsa-miR-4524a-5p, hsa-miR-4524b-5p, hsa-miR-4530, hsa-miR-454-3p, hsa-miR-4540, hsa-miR-4638-5p, hsa-miR-4649-5p,
hsa-miR-4656, hsa-miR-4666a-5p, hsa-miR-4666b, hsa-miR-4675, hsa-miR-4685-5p, hsa-miR-4695-3p, hsa-miR-4696, hsa-miR-4711-3p, hsa-miR-4722-5p, hsa-miR-4725-5p, hsa-miR-4741, hsa-miR-4746-3p, hsa-miR-4768-3p, hsa-miR-4772-3p, hsa-miR-4786-5p, hsa-miR-4793-3p, hsa-miR-484, hsa-miR-497-5p, hsa-miR-5001-3p, hsa-miR-5001-5p, hsa-miR-503-3p, hsa-miR-503-5p, hsa-miR-504-3p, hsa-miR-505-3p, hsa-miR-508-5p,
hsa-miR-5092, hsa-miR-511-5p, hsa-miR-513b-5p, hsa-miR-5187-5p, hsa-miR-5195-3p, hsa-miR-532-3p, hsa-miR-548ad-3p, hsa-miR-548s, hsa-miR-5580-5p, hsa-miR-5586-5p, hsa-miR-5589-3p, hsa-miR-5589-5p, hsa-miR-564, hsa-miR-5691, hsa-miR-5699-3p, hsa-miR-5703, hsa-miR-5787, hsa-miR-590-5p, hsa-miR-6134, hsa-miR-616-5p, hsa-miR-646, hsa-miR-6499-3p, hsa-miR-6501-3p, hsa-miR-651-3p, hsa-miR-6511a-5p,
hsa-miR-6512-3p, hsa-miR-657, hsa-miR-661, hsa-miR-662, hsa-miR-6720-5p, hsa-miR-6728-3p, hsa-miR-6728-5p, hsa-miR-6729-5p, hsa-miR-6741-3p, hsa-miR-6762-3p, hsa-miR-6770-5p, hsa-miR-6771-3p, hsa-miR-6778-3p, hsa-miR-6787-3p, hsa-miR-6791-3p, hsa-miR-6805-3p, hsa-miR-6808-5p, hsa-miR-6829-3p, hsa-miR-6829-5p, hsa-miR-6830-3p, hsa-miR-6836-3p, hsa-miR-6837-5p, hsa-miR-6838-3p, hsa-miR-6838-5p, hsa-miR-6841-5p,
hsa-miR-6842-3p, hsa-miR-6849-3p, hsa-miR-6864-3p, hsa-miR-6890-3p, hsa-miR-6893-5p, hsa-miR-7162-3p, hsa-miR-762, hsa-miR-765, hsa-miR-766-3p, hsa-miR-769-5p, hsa-miR-7703, hsa-miR-7849-3p, hsa-miR-7854-3p, hsa-miR-877-5p, hsa-miR-889-5p, hsa-miR-92a-3p, hsa-miR-92b-3p, hsa-miR-939-3p, hsa-miR-940, hsa-miR-99a-5p
